# striate palmoplantar keratoderma

Organism: Homo sapiens
Source: GenCC gene-disease validity submissions

Genes (3):
- DSG1 (desmoglein 1): supportive (autosomal dominant, Orphanet) PMID:10332028 PMID:19157795
- DSP (desmoplakin): supportive (autosomal dominant, Orphanet) PMID:9887343
- KRT1 (keratin 1): supportive (autosomal dominant, Orphanet) PMID:11982762

Identifier: MONDO:0018865
